GO term: glutamyl-tRNA aminoacylation
Species: Escherichia coli K-12
Database: Gene Ontology annotations
Description: The process of coupling glutamate to glutamyl-tRNA, catalyzed by glutamyl-tRNA synthetase. The glutamyl-tRNA synthetase is a class-I synthetase. The activated amino acid is transferred to the 2'-OH group of a glutamic acid-accetping tRNA. The 2'-O-aminoacyl-tRNA will ultimately migrate to the 3' position via transesterification.
Identifier: GO:0006424
Parent terms: is a tRNA aminoacylation for protein translation
Aspect: biological process
Evidence codes: IBA biological aspect of ancestor; IEA electronic annotation; IMP mutant phenotype

Genes annotated directly (3):
- glnS (glutamine--tRNA ligase): involved in, IEA
- gltX (glutamate--tRNA ligase): acts upstream of or within, IMP PMID:4577134; IMP PMID:4942764 | involved in, IEA; IBA
- gluQ (glutamyl-Q tRNA(Asp) synthetase): involved in, IEA; IBA
